GO term: regulation of DNA damage checkpoint
Species: Canis lupus familiaris
Database: Gene Ontology annotations
Description: Any process that modulates the frequency, rate or extent of a DNA damage checkpoint.
Identifier: GO:2000001
Parent terms: is a regulation of cellular response to stress; is a regulation of cell cycle checkpoint
Regulates: regulates DNA damage checkpoint signaling
Child terms with annotated genes: regulation of mitotic DNA damage checkpoint (2); negative regulation of DNA damage checkpoint (1); positive regulation of DNA damage checkpoint (3)
Aspect: biological process
Evidence codes: IBA biological aspect of ancestor; IEA electronic annotation

Genes annotated directly (5):
- CRY1 (cryptochrome circadian regulator 1): involved in, IEA
- WDR76 (WD repeat domain 76): involved in, IBA; IEA
- RFWD3 (ring finger and WD repeat domain 3): involved in, IEA
- ETAA1 (ETAA1 activator of ATR kinase): involved in, IBA; IEA
- FEM1B (fem-1 homolog B): involved in, IEA

Further genes annotated to more specific terms (4):
MAP3K20 PPP1R10 TTI1 CCAR2
